Disease: Mitochondrial Myopathies
Species: Homo sapiens
Database: Comparative Toxicogenomics Database
Identifier: MESH:D017240

Marker or mechanism genes (8):
- IL6 (interleukin 6): PMID 7979221
- CAMKMT (calmodulin-lysine N-methyltransferase): PMID 26247364
- FDX2 (ferredoxin 2): OMIM 251900
- TNF (tumor necrosis factor): PMID 7979221
- IL1B (interleukin 1 beta): PMID 7979221
- IL1A (interleukin 1 alpha): PMID 7979221
- VDAC1 (voltage dependent anion channel 1): PMID 8726225
- RRM2B (ribonucleotide reductase regulatory TP53 inducible subunit M2B): PMID 17486094, 19138848
